# GSK619487A

Organism: Homo sapiens
Source: DSigDB
Evidence: kinase inhibitor profiling, GSK panel

Targets (8):
- PRKCH (protein kinase C eta): 10.29% of control activity at 0.1uM; 0.1% of control activity at 1uM
- PRKX (protein kinase cAMP-dependent X-linked catalytic subunit): 10.96% of control activity at 1uM
- AKT3 (AKT serine/threonine kinase 3): 5.82% of control activity at 1uM
- AKT2 (AKT serine/threonine kinase 2): 14.85% of control activity at 0.1uM; 4.55% of control activity at 1uM
- AKT1 (AKT serine/threonine kinase 1): 7.23% of control activity at 1uM
- PRKCG (protein kinase C gamma): 10.45% of control activity at 1uM
- IKBKE (inhibitor of nuclear factor kappa B kinase subunit epsilon): 4.22% of control activity at 1uM
- PRKACA (protein kinase cAMP-activated catalytic subunit alpha): 10.11% of control activity at 1uM
